Compounds and their targets, Probes & Drugs
Organism: Homo sapiens

PD181915: KIF11 (biochemical pActivity 6.46)
SB-731489: KIF11 (biochemical pActivity 6.46)
TRITYL CYSTEINE: KIF11 (biochemical pActivity 6.5)
PD180723: KIF11 (biochemical pActivity 6.52)
PD186892: KIF11 (biochemical pActivity 6.58)
PD181524: KIF11 (biochemical pActivity 6.62)
PD187152: KIF11 (biochemical pActivity 6.62)
PMID26815044-Compound-123: KIF11 (biochemical pActivity 6.68)
PD180088: KIF11 (biochemical pActivity 6.68)
DIMETHYLENASTRON: KIF11 (biochemical pActivity 6.7)
(S)-DIMETHYLENASTRON: KIF11 (biochemical pActivity 6.7)
S-TRITYL-L-CYSTEINE: KIF11 (biochemical pActivity 6.84; cellular pActivity 6.03)
(R)-MON-97: KIF11 (biochemical pActivity 6.89)
PVZB1194: KIF11 (biochemical pActivity 6.92)
PD006141: KIF11 (biochemical pActivity 6.98)
Eg5-I: KIF11 (biochemical pActivity 6.9; cellular pActivity 6.72)
PD187142: KIF11 (biochemical pActivity 7.13)
PD181917: KIF11 (biochemical pActivity 7.19)
N-(4'-isopropyl-4-biphenylyl)urea: KIF11 (biochemical pActivity 7.24)
PD187151: KIF11 (biochemical pActivity 7.24)
N-(4'-t-butyl-4-biphenylyl)urea: KIF11 (biochemical pActivity 7.27)
CK0106023: KIF11 (biochemical pActivity 7.31)
PD004608: KIF11 (biochemical pActivity 7.42)
PD084815: KIF11 (biochemical pActivity 7.89); KCNH2 (cellular pActivity 5.11)
PD083334: KIF11 (biochemical pActivity 7.9); KCNH2 (cellular pActivity 5.18)
PD085158: KIF11 (biochemical pActivity 7.92)
PD084447: KIF11 (biochemical pActivity 7.96)
PD187141: KIF11 (biochemical pActivity 7.96)
EMD-534085: KIF11 (biochemical pActivity 8.1)
PD085382: KIF11 (biochemical pActivity 8.15)
PD187140: KIF11 (biochemical pActivity 8.15)
PD085236: KIF11 (biochemical pActivity 8.15); KCNH2 (cellular pActivity 4.48)
PD082407: KIF11 (biochemical pActivity 8.26); KCNH2 (cellular pActivity 5.18)
PD083504: KIF11 (biochemical pActivity 8.28); KCNH2 (cellular pActivity 4.75)
PD082712: KIF11 (biochemical pActivity 8.28); KCNH2 (cellular pActivity 4.8)
PD083111: KIF11 (biochemical pActivity 8.32)
PD083518: KIF11 (biochemical pActivity 8.32)
PD082283: KIF11 (biochemical pActivity 8.37); KCNH2 (cellular pActivity 5.34)
PD085003: KIF11 (biochemical pActivity 8.4); KCNH2 (cellular pActivity 4.82)
PD083769: KIF11 (biochemical pActivity 8.54); KCNH2 (cellular pActivity 4.75)
